Endometriosis
Homo sapiens, DisGeNET, curated associations

UMLS: C0014175
Class: Disease or Syndrome

Associated genes (161):
- CYP19A1: score 0.60; CTD; 2 papers
- IL10: score 0.60; CTD; 1 papers
- KRAS: score 0.60; CTD; 1 papers
- PGR: score 0.60; CTD; 2 papers
- PTGS2 (prostaglandin-endoperoxide synthase 2): score 0.60; CTD; 1 papers
- HDAC2: score 0.51; CTD; 1 papers
- CCL11: score 0.50; CTD; 1 papers
- GREB1: score 0.46; CTD; 1 papers
- CDKN2B-AS1: score 0.45; CTD; 1 papers
- ESR2: score 0.40; CTD; 1 papers
- NR5A1: score 0.40; CTD; 1 papers
- HSD17B1: score 0.40; CTD; 1 papers
- EGFR: score 0.38; CTD; 1 papers
- IGF1: score 0.38; CTD; 1 papers
- HSD17B2: score 0.37; CTD; 2 papers
- PRL: score 0.37; CTD; 1 papers
- IGFBP1: score 0.36; CTD; 1 papers
- IL15: score 0.35; CTD; 1 papers
- IL1R1: score 0.34; CTD; 2 papers
- SST (somatostatin): score 0.34; CTD; 1 papers
- MIR21: score 0.34; CTD; 1 papers
- ARNT: score 0.33; CTD; 1 papers
- KLF9: score 0.33; CTD; 1 papers
- IDO1: score 0.33; CTD; 1 papers
- PTGER4: score 0.33; CTD; 1 papers
- TGFB2: score 0.33; CTD; 1 papers
- AKR1C3: score 0.33; CTD; 2 papers
- FOS: score 0.32; CTD; 1 papers
- NR3C1: score 0.32; CTD; 1 papers
- PAPPA: score 0.32; CTD; 1 papers
- NR2F2: score 0.32; CTD; 1 papers
- NCOA1: score 0.32; CTD; 1 papers
- ABCC4: score 0.32; CTD; 1 papers
- ACTA2: score 0.31; CTD; 1 papers
- AKR1B1: score 0.31; CTD; 1 papers
- AKR1C1: score 0.31; CTD; 1 papers
- AKR1C2: score 0.31; CTD; 1 papers
- HDAC1: score 0.31; CTD; 1 papers
- HLA-DPB1: score 0.31; CTD; 1 papers
- NR4A1: score 0.31; CTD; 1 papers
- TNC: score 0.31; CTD; 1 papers
- ITGB1: score 0.31; CTD; 1 papers
- LTF: score 0.31; CTD; 1 papers
- CXCL9: score 0.31; CTD; 1 papers
- NR3C2: score 0.31; CTD; 1 papers
- PAX2: score 0.31; CTD; 1 papers
- ENPP1: score 0.31; CTD; 1 papers
- PLA2G2A: score 0.31; CTD; 1 papers
- CCL1: score 0.31; CTD; 1 papers
- TAGLN: score 0.31; CTD; 1 papers
- MTA1: score 0.31; CTD; 1 papers
- MTA2: score 0.31; CTD; 1 papers
- CXCL14: score 0.31; CTD; 1 papers
- OLFM4: score 0.31; CTD; 1 papers
- CXCL13: score 0.31; CTD; 1 papers
- TXNIP: score 0.31; CTD; 1 papers
- DICER1: score 0.31; CTD; 1 papers
- KLF13: score 0.31; CTD; 1 papers
- RXFP1 (relaxin family peptide receptor 1): score 0.31; CTD; 1 papers
- AREG: score 0.30; CTD; 1 papers
- BMP7: score 0.30; CTD; 1 papers
- C1R: score 0.30; CTD; 1 papers
- CNR1: score 0.30; CTD; 1 papers
- CPM: score 0.30; CTD; 1 papers
- VCAN (versican): score 0.30; CTD; 1 papers
- CYB5A: score 0.30; CTD; 1 papers
- CYP26A1: score 0.30; CTD; 1 papers
- CD55 (CD55 molecule (Cromer blood group)): score 0.30; CTD; 1 papers
- DDX5: score 0.30; CTD; 1 papers
- CFD: score 0.30; CTD; 1 papers
- DIO2: score 0.30; CTD; 1 papers
- HBEGF (heparin binding EGF like growth factor): score 0.30; CTD; 1 papers
- DUSP1: score 0.30; CTD; 1 papers
- ELAVL1: score 0.30; CTD; 1 papers
- NR2F6: score 0.30; CTD; 1 papers
- FBLN1: score 0.30; CTD; 1 papers
- FBN1: score 0.30; CTD; 1 papers
- FKBP5: score 0.30; CTD; 1 papers
- FMO2: score 0.30; CTD; 1 papers
- GPX3 (glutathione peroxidase 3): score 0.30; CTD; 2 papers
- IFIT1: score 0.30; CTD; 1 papers
- IFNGR1 (interferon gamma receptor 1): score 0.30; CTD; 1 papers
- IGFBP6 (insulin like growth factor binding protein 6): score 0.30; CTD; 1 papers
- RBPJ: score 0.30; CTD; 1 papers
- IHH (Indian hedgehog signaling molecule): score 0.30; CTD; 1 papers
- IL7R: score 0.30; CTD; 1 papers
- IMPA2: score 0.30; CTD; 1 papers
- ITGA2: score 0.30; CTD; 1 papers
- ITGB8: score 0.30; CTD; 1 papers
- LAMB1: score 0.30; CTD; 1 papers
- TACSTD2: score 0.30; CTD; 1 papers
- MAOA: score 0.30; CTD; 1 papers
- MAOB: score 0.30; CTD; 1 papers
- NEFM: score 0.30; CTD; 1 papers
- NTRK3: score 0.30; CTD; 1 papers
- MED1: score 0.30; CTD; 1 papers
- PRLR (prolactin receptor): score 0.30; CTD; 1 papers
- PTGER2: score 0.30; CTD; 1 papers
- PTGFR: score 0.30; CTD; 1 papers
- RARB: score 0.30; CTD; 1 papers
- RGS4 (regulator of G protein signaling 4): score 0.30; CTD; 1 papers
- RORB: score 0.30; CTD; 1 papers
- CCL22: score 0.30; CTD; 1 papers
- SELENOP: score 0.30; CTD; 1 papers
- SLC1A1: score 0.30; CTD; 1 papers
- SLC20A1: score 0.30; CTD; 1 papers
- SRD5A1: score 0.30; CTD; 2 papers
- SRD5A2: score 0.30; CTD; 1 papers
- THRA: score 0.30; CTD; 1 papers
- NR2C1 (nuclear receptor subfamily 2 group C member 1): score 0.30; CTD; 1 papers
- NR2C2: score 0.30; CTD; 1 papers
- TRH: score 0.30; CTD; 1 papers
- SPARCL1: score 0.30; CTD; 1 papers
- STC2: score 0.30; CTD; 1 papers
- SUCLG2: score 0.30; CTD; 1 papers
- NRP1: score 0.30; CTD; 1 papers
- CLDN1: score 0.30; CTD; 1 papers
- SLC16A6: score 0.30; CTD; 1 papers
- CCNE2: score 0.30; CTD; 1 papers
- MED14 (mediator complex subunit 14): score 0.30; CTD; 1 papers
- COPS2: score 0.30; CTD; 1 papers
- MED17: score 0.30; CTD; 1 papers
- NCOR1 (nuclear receptor corepressor 1): score 0.30; CTD; 1 papers
- HS3ST3B1: score 0.30; CTD; 1 papers
- NR1D2: score 0.30; CTD; 1 papers
- MED16: score 0.30; CTD; 1 papers
- ABCC9 (ATP binding cassette subfamily C member 9): score 0.30; CTD; 1 papers
- UST: score 0.30; CTD; 1 papers
- RASGRP1 (RAS guanyl releasing protein 1): score 0.30; CTD; 1 papers
- TOB1: score 0.30; CTD; 1 papers
- PLXNC1 (plexin C1): score 0.30; CTD; 1 papers
- CD226: score 0.30; CTD; 1 papers
- BRD8: score 0.30; CTD; 1 papers
- SMPDL3A (sphingomyelin phosphodiesterase acid like 3A): score 0.30; CTD; 1 papers
- DEPP1: score 0.30; CTD; 1 papers
- DKK1: score 0.30; CTD; 1 papers
- NCOA6: score 0.30; CTD; 1 papers
- NEDD4L: score 0.30; CTD; 1 papers
- ITGB3BP (integrin subunit beta 3 binding protein): score 0.30; CTD; 1 papers
- SLC7A8: score 0.30; CTD; 1 papers
- LMOD1: score 0.30; CTD; 1 papers
- TMT1A: score 0.30; CTD; 1 papers
- ABI3BP: score 0.30; CTD; 1 papers
- ANKRD1: score 0.30; CTD; 1 papers
- MED4: score 0.30; CTD; 1 papers
- MYLIP: score 0.30; CTD; 1 papers
- SLC40A1: score 0.30; CTD; 1 papers
- HERC5: score 0.30; CTD; 1 papers
- ERRFI1: score 0.30; CTD; 1 papers
- SULF2: score 0.30; CTD; 2 papers
- ANKH: score 0.30; CTD; 1 papers
- NDNF: score 0.30; CTD; 1 papers
- ARHGAP28: score 0.30; CTD; 1 papers
- DCSTAMP: score 0.30; CTD; 1 papers
- SCGB3A1: score 0.30; CTD; 1 papers
- OSR2: score 0.30; CTD; 1 papers
- LRRK2: score 0.30; CTD; 1 papers
- ANO4 (anoctamin 4): score 0.30; CTD; 1 papers
- CNIH3: score 0.30; CTD; 1 papers
- RASL11A (RAS like family 11 member A): score 0.30; CTD; 1 papers
- FAM180A: score 0.30; CTD; 1 papers
